# ICI-199441

Organism: Homo sapiens
Source: Harmonizome dataset DGIdb Drug Targets 2026
Set type: drug
Association: protein-drug associations by data aggregation and curation
Measurement: association by data aggregation

Genes (7):
- TSHR (thyroid stimulating hormone receptor)
- OPRK1 (opioid receptor kappa 1)
- OPRM1 (opioid receptor mu 1)
- CYP2C9 (cytochrome P450 family 2 subfamily C member 9)
- CYP2C19 (cytochrome P450 family 2 subfamily C member 19)
- CYP2D6 (cytochrome P450 family 2 subfamily D member 6 (gene/pseudogene))
- CYP3A4 (cytochrome P450 family 3 subfamily A member 4)

Link: https://dgidb.org/results?searchType=drug&searchTerms=ICI-199441
